Organism: Homo sapiens
Source: Harmonizome dataset COMPARTMENTS Text-mining Protein Localization Evidence Scores
Set type: cellular component
Association: protein-cellular component associations from automated text-mining of biomedical literature
Measurement: association by text-mining

Genes (58):
DBF4, CDC7, MCM7, MCM5, MCM4, MCM2, CDC45, DBF4B, VASH2, CCT6B, RAD51D, PDE8B, MCM10, POLH, MMUT, DKK1, DKK4, MCMBP, MCM6, CDC6, HERPUD1, CDT1, RCN1, REV3L, OMD,
NIPBL, CSNK1D, RAD18, CHEK1, MCM3, SHPK, ATR, SLC17A5, CCDC88A, MRC1, FXYD5, CHAF1A, DSTN, ESCO1, PPARGC1B, MLLT1, CLSPN, OPTN, REV1, JMJD6, CDK2, TFF3, PER1, AP2B1, UMOD,
ATM, PNLIP, TOPBP1, PNPLA2, LARS1, CDC25A, PTPA, FBXW7

Set: dbf4-dependent protein kinase complex
A heterodimeric protein complex required for the activation of DNA replication origins; comprises a catalytic subunit and a regulatory subunit (in Saccharomyces, Cdc7p and Dbf4p, respectively); complexes identified in other species generally contain proteins related to the Saccharomyces proteins. (Gene Ontology, GO_0031431)
